# FOXJ1 (forkhead box J1)

Organism: Homo sapiens
Source: ChEA3 tissue library, lymphatic
Content: genes co-expressed with the factor in samples of this tissue

Co-expressed genes (300):
ZC3H12A, ANO8, ITPKA, AC112229.1, ARL14, CLDN9, PRSS22, CTC-575D19.1, MAFK, FOXQ1, RP11-704M14.2, RP11-290P14.2, SLC6A3, ASTL, INHA, TCN1, TOB1, JUND, KRTAP12-3, SLC26A9, CALML6, WFIKKN1, MTND4P20, B3GNT3, IGFBP3,
TULP2, KRT80, RP11-779O18.2, IGFALS, MYRF, ANKRD24, POU5F1, TJP3, DIP2C-AS1, UCN, NAT2, DUSP2, ENTPD6, KCNJ16, CH507-42P11.8, CH17-8C20.5, NOXA1, HSF4, PIGA, KLRF1, VSIG2, HHATL, CYP2C9, TSC22D3, ONECUT3,
SOX21, ZDHHC20P1, ANKK1, RP11-5A19.5, HSD17B3, LAD1, RP11-139K1.2, ELF3, CHMP4BP1, CFAP144P1, CLDND2, OVGP1, PER1, TOX3, FST, PRR22, CATSPERB, AKR7L, NEBL, RASD1, SLC7A5, GTPBP3, CYP2AB1P, ANKRD53, IDUA,
WNT10B, RP11-375N15.1, FAM229A, FBXL21P, UBC, RAB40C, C17orf107, CCNHP1, CCNO, TRBV6-4, GLDC, DUSP1, DNAAF1, ATG4D, PPP1R15B, CD69, EDARADD, VGLL1, PILRB, TBX21, S100P, UPK1B, RPL4P1, RP11-762B21.5, FAHD2CP,
SLC23A2, CHIAP3, C3orf22, PRSS50, KNDC1, PTGER4, GHRHR, RPS2P24, GARIN1A, WNT1, CDA, LTK, EPS8L3, IER5L, HOXA13, IRX3, SLC7A15P, TMEM184A, PTPRM, ANKS3, TRGV11, MYBL1, DRC8, GRB14, RTP5,
TPT1P7, MUC5AC, UGT1A10, HSBP1L1, SCX, FCHO1, ENOSF1, ESRP2, MROH6, HSPE1, CERS3, TNNC1, MATN4, CTD-2108O9.4, CRH, CYP2C8, TGIF1, CCL20, VXN, DUSP8, KRTAP5-1, PGCKA1, CGN, GPR15LG, VPS9D1,
BICD1P1, RP1-34B20.4, NMRAL1, RHOXF1, EME2, PCSK4, CD160, ELF5, SLC39A2, INAVA, CDH17, PRLR, TFF1, PSCA, KCNK5, CCDC57, ADHFE1, FTH1P19, CYP2J2, FREM2, SOX14, AL022344.2, RP11-84C10.1, XXCOS-LUCA11.5, YJU2B,
FERMT1, CTC-339O9.2, PSORS1C2, SYCE1L, SLC12A7, AREG, GRHL3, RP11-601H16.1, HAVCR1, KRT20, RPL9P29, CD24, SACK1B, GUCA2A, SPINT1, FZD5, ACE2, CTD-2269E23.3, FAHD2P1, TNFSF9, DHRS2, SLC25A18, KYAT1, CYCSP6, PTPRR,
RP11-1223D19.6, AC008132.14, CRTAM, CALY, FASN, DMKN, PLA2G2F, KRT7, EGR4, LSR, KMT5C, HMGCS2, PIERCE1, KCNK1, CEBPB, LRRC26, CROCCP1, CST7, KIFC2, DUSP5, CREB3L1, AP000705.6, CCL3L1, PBX4, PLA2G4B,
NRBP2, S100G, CA9, CST6, RSPO4, GZMM, ERBB3, MBNL3, TRAV1-2, RGCC, TM4SF4, NHERF4, ADGRF4, AC013268.3, TRMT112P3, INSL4, TMUB1, RP5-862P8.2, SPIRE2, TSPYL2, ATG2A, DEDD2, MAGEA5P, DPM3, RP11-138C24.2,
METTL26, PARP8, NKX2-8, RPL31P47, GAGE10, GZMK, LINC00265-2P, TRIM33, ZDHHC11, ASIC5, SP6, TSEN54, RP11-42L13.3, SPOUT1, ACOX1, TDRD1, PCDH10, SDCBP2, UGT2A3, CBLC, AKR7A3, RP11-475C16.1, ABCC3, AKAP8L, MAGEA8,
RP11-400G3.5, RP11-472F14.4, RP11-100E13.3, NECTIN4, GCH1, AC091492.2, SNORC, TNK1, LSMEM1, RP11-70K10.2, SYTL3, TNS4, CAPN14, LRP5L, GLI4, RP11-959I15.1, GPR6, OPN3, RP3-377O6.2, LTB4R, RPL37P1, SLC45A1, MUC5B, MAP3K10, SOHLH2
